Organism: Mus musculus (genes given as human orthologs)
Source: Harmonizome dataset MPO Gene-Phenotype Associations
Set type: phenotype
Association: gene-phenotype associations from phenotyping studies of knockout mice
Measurement: association by various assays depending on phenotype

Genes (131):
- LTBP4 (latent transforming growth factor beta binding protein 4)
- MMP7 (matrix metallopeptidase 7)
- B3GNT6 (UDP-GlcNAc:betaGal beta-1,3-N-acetylglucosaminyltransferase 6)
- ESR2 (estrogen receptor 2)
- RASGRP4 (RAS guanyl releasing protein 4)
- ANXA1 (annexin A1)
- SMTN (smoothelin)
- CBFA2T2 (CBFA2/RUNX1 partner transcriptional co-repressor 2)
- MBTPS1 (membrane bound transcription factor peptidase, site 1)
- NOD2 (nucleotide binding oligomerization domain containing 2)
- TP53INP1 (tumor protein p53 inducible nuclear protein 1)
- RIGI (RNA sensor RIG-I)
- FERMT1 (FERM domain containing kindlin 1)
- IL17A (interleukin 17A)
- MUC2 (mucin 2, oligomeric mucus/gel-forming)
- WAS (WASP actin nucleation promoting factor)
- ICAM1 (intercellular adhesion molecule 1)
- PTGS1 (prostaglandin-endoperoxide synthase 1)
- IL17F (interleukin 17F)
- IL33 (interleukin 33)
- IL22RA2 (interleukin 22 receptor subunit alpha 2)
- FPR2 (formyl peptide receptor 2)
- IL17RE (interleukin 17 receptor E)
- PIK3CD (phosphatidylinositol-4,5-bisphosphate 3-kinase catalytic subunit delta)
- TLR9 (toll like receptor 9)
- FFAR2 (free fatty acid receptor 2)
- GNAI2 (G protein subunit alpha i2)
- SPDEF (SAM pointed domain containing ETS transcription factor)
- SIGIRR (single Ig and TIR domain containing)
- RAG2 (recombination activating 2)
- NFKB1 (nuclear factor kappa B subunit 1)
- PLG (plasminogen)
- MMP9 (matrix metallopeptidase 9)
- IL23A (interleukin 23 subunit alpha)
- IL22 (interleukin 22)
- NFKBID (NFKB inhibitor delta)
- MST1 (macrophage stimulating 1)
- EREG (epiregulin)
- GIMAP1-GIMAP5 (GIMAP1-GIMAP5 readthrough)
- TICAM1 (TIR domain containing adaptor molecule 1)
- CCR2 (C-C motif chemokine receptor 2)
- AHR (aryl hydrocarbon receptor)
- TIGAR (TP53 induced glycolysis regulatory phosphatase)
- GCNT3 (glucosaminyl (N-acetyl) transferase 3, mucin type)
- IL25 (interleukin 25)
- TLR2 (toll like receptor 2)
- ADAM17 (ADAM metallopeptidase domain 17)
- RORC (RAR related orphan receptor C)
- SIRT6 (sirtuin 6)
- IL2RG (interleukin 2 receptor subunit gamma)
- IL10RB (interleukin 10 receptor subunit beta)
- MEP1A (meprin A subunit alpha)
- CCR5 (C-C motif chemokine receptor 5)
- PIP (prolactin induced protein)
- IER3 (immediate early response 3)
- TLR5 (toll like receptor 5)
- RUNX3 (RUNX family transcription factor 3)
- CCR1 (C-C motif chemokine receptor 1)
- TNFAIP3 (TNF alpha induced protein 3)
- EPCAM (epithelial cell adhesion molecule)
- INPP5D (inositol polyphosphate-5-phosphatase D)
- IL18 (interleukin 18)
- RASA1 (RAS p21 protein activator 1)
- IL4 (interleukin 4)
- NLRP3 (NLR family pyrin domain containing 3)
- IL10 (interleukin 10)
- ERN2 (endoplasmic reticulum to nucleus signaling 2)
- FOXP3 (forkhead box P3)
- SMAD3 (SMAD family member 3)
- PGLYRP3 (peptidoglycan recognition protein 3)
- TNF (tumor necrosis factor)
- LIG4 (DNA ligase 4)
- VDR (vitamin D receptor)
- AGR2 (anterior gradient 2, protein disulphide isomerase family member)
- NR5A2 (nuclear receptor subfamily 5 group A member 2)
- EFS (embryonal Fyn-associated substrate)
- GFUS (GDP-L-fucose synthase)
- IL13 (interleukin 13)
- IL6 (interleukin 6)
- SLC22A4 (solute carrier family 22 member 4)
- WWTR1 (WW domain containing transcription regulator 1)
- RETNLB (resistin like beta)
- GPR15 (G protein-coupled receptor 15)
- IL2 (interleukin 2)
- IL2RA (interleukin 2 receptor subunit alpha)
- LGALS3 (galectin 3)
- MIR155 (microRNA 155)
- NLRP6 (NLR family pyrin domain containing 6)
- ITGB7 (integrin subunit beta 7)
- PYCARD (PYD and CARD domain containing)
- NFIL3 (nuclear factor, interleukin 3 regulated)
- PTGS2 (prostaglandin-endoperoxide synthase 2)
- RAG1 (recombination activating 1)
- TGFB1 (transforming growth factor beta 1)
- EBI3 (Epstein-Barr virus induced 3)
- AQP3 (aquaporin 3 (Gill blood group))
- PGLYRP2 (peptidoglycan recognition protein 2)
- YIPF6 (Yip1 domain family member 6)
- PGLYRP4 (peptidoglycan recognition protein 4)
- PGLYRP1 (peptidoglycan recognition protein 1)
- NFE2L2 (NFE2 like bZIP transcription factor 2)
- TFF3 (trefoil factor 3)
- RELB (RELB proto-oncogene, NF-kB subunit)
- IL6ST (interleukin 6 cytokine family signal transducer)
- IL10RA (interleukin 10 receptor subunit alpha)
- BTK (Bruton tyrosine kinase)
- MYD88 (MYD88 innate immune signal transduction adaptor)
- TNFRSF14 (TNF receptor superfamily member 14)
- JAK3 (Janus kinase 3)
- NLRP12 (NLR family pyrin domain containing 12)
- CCL13 (C-C motif chemokine ligand 13)
- RC3H1 (ring finger and CCCH-type domains 1)
- F2R (coagulation factor II thrombin receptor)
- SOCS1 (suppressor of cytokine signaling 1)
- APOA4 (apolipoprotein A4)
- CEBPE (CCAAT enhancer binding protein epsilon)
- NOS2 (nitric oxide synthase 2)
- DMBT1 (deleted in malignant brain tumors 1)
- ABCC4 (ATP binding cassette subfamily C member 4 (PEL blood group))
- TKTL1 (transketolase like 1)
- CRLF2 (cytokine receptor like factor 2)
- CCL3L3 (C-C motif chemokine ligand 3 like 3)
- ZNF148 (zinc finger protein 148)
- TRPV5 (transient receptor potential cation channel subfamily V member 5)
- TSLP (thymic stromal lymphopoietin)
- TIPE2 (TNF alpha induced protein 8 like 2)
- TBX21 (T-box transcription factor 21)
- PRKDC (protein kinase, DNA-activated, catalytic subunit)
- LTB (lymphotoxin beta)
- ATG16L1 (autophagy related 16 like 1)
- CYLD (CYLD lysine 63 deubiquitinase)

Gene set: intestinal inflammation
Link: http://www.informatics.jax.org/searches/Phat.cgi?id=MP:0001858
